Organism: Candida parapsilosis CDC317
Source: Gene Ontology annotations
Aspect: biological process
Evidence codes: IEA electronic annotation

Genes annotated directly (1):
- SRV2 (adenylate cyclase-binding protein): acts upstream of or within, IEA

Further genes annotated to more specific terms (47):
- AFL1 (inositol polyphosphate kinase)
- ARC15 (Arc15p)
- ARC18 (Arc18p)
- ARC19 (Arc19p)
- ARC35 (Arc35p)
- ARC40 (Arc40p)
- ARP3 (actin-related protein 3)
- ASE1 (Ase1p)
- BNI1 (formin)
- BNR1 (Bnr1p)
- BZZ1 (Bzz1p)
- CBK1 (serine/threonine protein kinase)
- CDC14 (phosphoprotein phosphatase)
- CMD1 (calmodulin)
- COF1 (cofilin)
- CPAR2_104330 (uncharacterized protein)
- CPAR2_201100 (uncharacterized protein)
- CPAR2_202320 (centrin)
- CPAR2_204760 (uncharacterized protein)
- CPAR2_205920 (uncharacterized protein)
- CPAR2_206890 (uncharacterized protein)
- CPAR2_214020 (epsin)
- CPAR2_400520 (F-actin-capping protein subunit beta)
- CPAR2_801160 (uncharacterized protein)
- CPAR2_803250 (uncharacterized protein)
- CPAR2_805780 (uncharacterized protein)
- END3 (End3p)
- IQG1 (Iqg1p)
- KIN2 (serine/threonine protein kinase)
- MLC1 (Mlc1p)
- MYO2 (myosin 2)
- MYO5 (myosin 5)
- NUF2 (kinetochore-associated Ndc80 complex subunit)
- PFY1 (profilin)
- RHO2 (Rho family GTPase)
- RHO3 (Rho family GTPase)
- RVS161 (amphiphysin-like protein)
- SAC6 (fimbrin)
- SCP1 (Scp1p)
- SEC14 (phosphatidylinositol/phosphatidylcholine transfer protein)
- TPD3 (protein phosphatase 2A structural subunit)
- TPM2 (tropomyosin)
- TUB1 (alpha-tubulin)
- TUB2 (beta-1 tubulin)
- TUB4 (gamma-tubulin)
- WAL1 (actin-binding protein)
- YPT31 (Rab family GTPase)

GO term: cytoskeleton organization
A process that is carried out at the cellular level which results in the assembly, arrangement of constituent parts, or disassembly of cytoskeletal structures.
Identifier: GO:0007010
Synonyms: cytoskeleton organisation
Parent terms: is a organelle organization
Child terms with annotated genes: microtubule cytoskeleton organization (16); actin cytoskeleton organization (32); cortical cytoskeleton organization (15); establishment or maintenance of cytoskeleton polarity (5)
